Transcription factor: KLF12 (KLF transcription factor 12)
Species: Homo sapiens
Database: ChEA3 tissue library, innate immunity
Content: genes co-expressed with the factor in samples of this tissue

Co-expressed genes (300):
DACH1 ZNF532 NBEA SCRN1 MAGI1 SCN3A FNBP1L ANK2 ADGRB3 ROBO1 FZD3 MAGI3 AUTS2 KIAA1549L PNMA2 ABI2 CSRNP3 SOX9 ADCY1 DCX SCN3B MAP2 FAT3 TMEM178B ZNF608
ZNF711 RBFOX2 MAP6 MN1 RUFY3 GAB1 PARD3B ABAT MBOAT2 KIF5C ZIC3 DCLK2 SEMA6A ASXL3 ADGRL2 PTPRZ1 CACNA2D1 ZBTB18 DPP10 LRRC4C ST8SIA2 GRIA4 STOX2 CTNND2 CHL1
MCC CLVS2 SLAIN1 POU3F2 SEPTIN3 DLG5 PEG3 TTC3 PAK3 ZIC1 TOX3 MEGF10 MAPK10 NOVA2 KIF5A RP3-403A15.5 KIF3A TRIM2 PTPRD PPP1R9A GRIA3 PCDHGB6 RAB6B BICD1 JAM2
POU3F4 BSN CASK MID1 WASF3 ERBB4 KIAA1549 PCDHB2 TENM3 DCLK1 ADGRL3 SETBP1 DZIP1 GPM6B CXADR ROBO2 CNTN1 DDAH1 MYEF2 ST8SIA1 CACHD1 WNT3 CASD1 NOVA1 DENND5B
RALGPS1 UNC5D RFX3 GRIA1 SRGAP3 AKT3 SLC35F1 SYT11 SYT13 FAM171B ARK2C TMEM47 TNKS NEO1 PGAP1 PDZRN3 RAB3C SERTAD4 DLG2 ZEB1 VANGL2 SOX4 SOX11 ZNF536 SDK1
SPTBN1 ARHGAP21 ZNF521 ARL10 GLI3 WNK3 AFDN MYH10 NOL4 PAX3 NMNAT2 LRRC7 TMEFF1 ZIC4 PTPRF AGAP1 KIF1B CELSR2 NCKAP1 EFNB2 MORN4 LRCH2 NRCAM AKAP6 EBF2
PCDH10 LRP4 SCHIP1 FIGN LRATD1 FRRS1L KIF1A TFAP2B BCL9 NAP1L3 GRID2 SV2A ELAVL2 SGCB FLRT3 ELMOD1 KIF3C DPYSL5 NFASC NFIA TENM1 DPYSL3 MPDZ THSD7A IGSF3
IL17RD SCN2A TMEM200C PFN2 CAMK4 EGLN1 NTRK2 SNAP91 MMP16 C14orf132 PLPPR4 PNMA8A RFX4 NCAM2 APP UBE2QL1 SORBS1 ANKRD50 PPFIA2 LRRN3 PIP4K2B SNCAIP MAP1B LMX1B ADCYAP1R1
MEX3A TP53BP1 EPB41L4B TSPAN6 SYT1 NLGN4X PREX2 CNTN4 TMTC4 NUDT3 POU3F3 ATCAY GOLGA2P10 PCDH17 SOBP FHOD3 NRG3 CRB2 MARK1 AP2B1 RFTN2 CDH2 PCDHA6 CADM2 DCC
SRCIN1 TENM2 KIF21A GPM6A LIFR ZFHX4 LRRTM2 MYT1L TJP1 TCAF1 MAP9 PLXNA2 RUNX1T1 CPLX2 USP22 PGAP4 PCDHB10 TUBB2B LRP6 MSL1 RP11-382A20.3 NREP EFNB3 KIF26B KIAA0408
FIBIN CBX1 CADM4 PCDH7 PDE3A NOS1AP KLHDC8A PRRC2B GABRB3 QKI PLCH1 CASTOR3P FGF11 ZFTA PEG10 ENAH PCDHGB7 FMN2 CNN3 FBXO11 PIK3R3 CADM3 SALL2 KAZN NSD3
CRISPLD1 CASC3 NYAP1 FSTL5 IRX2 KCNQ2 PPP2R2B CRMP1 TENM4 CD24 PTPN21 DLG3 NRXN1 MTURN COL4A5 SLC16A14 SMARCA1 DAB1 RCOR2 GNG2 ARHGAP35 RBFOX1 B3GALNT1 MCF2L PAK5
